Gene list: HP_SLENDER_NOSE
Species: Homo sapiens
Database: MSigDB 2026.2.Hs, Human Phenotype Ontology
Description: Slender nose
Exact source: HP:0000417

Members (5):
- ERCC6 (ERCC excision repair 6, chromatin remodeling factor)
- ERCC8 (ERCC excision repair 8, CSA ubiquitin ligase complex subunit)
- MARK2 (microtubule affinity regulating kinase 2)
- NALCN (sodium leak channel, non-selective)
- RECQL4 (RecQ like helicase 4)
